Gene set: male germ-line sex determination (GO:0019100)
Species: Drosophila melanogaster
Database: FlyEnrichr library GO Biological Process GeneRIF Predicted zscore
Set type: genes predicted for the term from their co-expression with genes already linked to it

Genes (47):
Girdin, Nup98-96, east, Taf4, osa, jumu, CtBP, kis, Pcl, skd, nej, slpr, Set8, Mgtor, pzg, chif, disp, mus101, da, H, dlp, Gug, Ino80, mask, Mi-2,
DCP2, Polr2A, woc, Cenp-C, E(bx), Ptp69D, fs(1)h, Rok, hop, hang, rno, mnb, CycE, Nup153, cno, dom, Nup358, Kdm5, PDZ-GEF, ADD1, dx, Tlk
